Organism: Homo sapiens
Source: Probes & Drugs

Targets (4):
- CTSB (cathepsin B): biochemical pActivity 5.98
- CTSK (cathepsin K): inhibitor; covalent; biochemical pActivity 7.81
- CTSS (cathepsin S): biochemical pActivity 5.89
- KCNH2 (potassium voltage-gated channel subfamily H member 2): biochemical pActivity 4.5

Compound: PD193394
